heart looping
Homo sapiens, Harmonizome dataset GO Biological Process Annotations 2023

The tube morphogenesis process in which the primitive heart tube loops asymmetrically. This looping brings the primitive heart chambers into alignment preceding their future integration. Heart looping begins with dextral-looping and ends when the main regional divisions of the mature heart and primordium of the great arterial trunks become established preceeding septation. (Gene Ontology, GO_0001947)

Link: http://amigo.geneontology.org/amigo/term/GO_0001947
Set type: biological process
Association: gene-biological process associations from curated gene annotations
Measurement: association by literature curation

Genes (39):
- AHI1 (Abelson helper integration site 1)
- APLNR (apelin receptor)
- BBS5 (Bardet-Biedl syndrome 5)
- BBS7 (Bardet-Biedl syndrome 7)
- CCDC39 (coiled-coil domain 39 molecular ruler complex subunit)
- CCDC40 (coiled-coil domain 40 molecular ruler complex subunit)
- DLL1 (delta like canonical Notch ligand 1)
- DNAAF1 (dynein axonemal assembly factor 1)
- DNAAF19 (dynein axonemal assembly factor 19)
- DVL1 (dishevelled segment polarity protein 1)
- DVL2 (dishevelled segment polarity protein 2)
- ENG (endoglin)
- FOLR1 (folate receptor alpha)
- FOXN4 (forkhead box N4)
- GATA4 (GATA binding protein 4)
- HAND1 (heart and neural crest derivatives expressed 1)
- IHH (Indian hedgehog signaling molecule)
- MEF2C (myocyte enhancer factor 2C)
- MESP1 (mesoderm posterior bHLH transcription factor 1)
- MICAL2 (microtubule associated monooxygenase, calponin and LIM domain containing 2)
- MKKS (MKKS centrosomal shuttling protein)
- NDRG4 (NDRG family member 4)
- NKX2-5 (NK2 homeobox 5)
- NOTCH1 (notch receptor 1)
- NPHP3 (nephrocystin 3)
- PKD2 (polycystin 2, transient receptor potential cation channel)
- SETDB2 (SET domain bifurcated histone lysine methyltransferase 2)
- SHH (sonic hedgehog signaling molecule)
- SMO (smoothened, frizzled class receptor)
- SOX17 (SRY-box transcription factor 17)
- SOX18 (SRY-box transcription factor 18)
- SRF (serum response factor)
- STIL (STIL centriolar assembly protein)
- TBX2 (T-box transcription factor 2)
- TBX20 (T-box transcription factor 20)
- TBX6 (T-box transcription factor 6)
- TGFBR2 (transforming growth factor beta receptor 2)
- VANGL2 (VANGL planar cell polarity protein 2)
- ZIC3 (Zic family zinc finger 3)
